Gene set: LINC02463
Species: Homo sapiens
Database: Enrichr library lncHUB lncRNA Co-Expression
Set type: genes whose expression correlates most with the named gene across public RNA-seq samples
Resource: https://amp.pharm.mssm.edu/lnchub/

Genes (100):
ACBD3, AR, ARFGEF3, ATOSA, AZGP1, BCDIN3D, BMPR1B, BZW1, CCDC125, CCDC160, CERS6, COG2, COMMD3-BMI1, COPA, COPB2, CREB3L4, CRNKL1, CST4, CST5, CT62, DOP1B, EDEM3, EIF2AK3, ELAPOR1, ELOVL5,
ENPP5, EPRS1, ESR1, FAM241A, FOXA1, GALNT6, GALNT7, GATA3, GGPS1, GOLGA5, GOLGB1, GOLPH3L, GPD2, GSPT1, HCAR1, IARS2, IRX5, JPT2, KCNS3, KCTD3, KIAA0040, KIF16B, LEO1, LMX1B, MIA3,
MIPOL1, MLPH, MRTFB, MYO6, NCBP2L, NVL, PBX1, PDXDC1, PIGM, PKIB, PLEKHF2, PRLR, PRRC1, PSMD5, RAB27B, RABEP1, RALGPS2, RASEF, RUNDC1, SCGB2A2, SCUBE2, SCYL3, SEC16A, SEC23IP, SIDT1,
SLC2A10, SLC35D4, SLC39A6, SLC39A9, SLITRK6, SMIM14, SPOPL, SPTY2D1, SUCO, TBC1D9, TC2N, TMED2, TMEM210, TMEM254, TMEM268, TMEM87A, TMEM87B, TPD52, TRPS1, TSPAN13, UAP1, XBP1, ZBTB41, ZNF552, ZNF860
